autoimmune polyendocrine syndrome
Mus musculus, Alliance of Genome Resources disease annotations

An autoimmune disease of endocrine system characterized by abnormal functioning of the immune system that causes auto-reactivity against endocrine organs.

Identifier: DOID:14040
Synonyms: AIRE deficiencies; AIRE deficiency; APECED; autoimmune polyendocrinopathies; autoimmune polyendocrinopathy; autoimmune polyendocrinopathy, candidiasis, ectodermal dystrophy
Parent terms: is a autoimmune disease of endocrine system
Child terms with annotated genes: autoimmune polyendocrine syndrome type 1 (3); autoimmune polyendocrine syndrome type 2 (4)
Evidence codes: IEA electronic annotation

Associated genes (5):
- H2-Eb1 (histocompatibility 2, class II antigen E beta): implicated via orthology, IEA based on HLA-DRB1 (Hsa)
- H2-Aa (histocompatibility 2, class II antigen A, alpha): implicated via orthology, IEA based on HLA-DQA1 (Hsa)
- Aire (autoimmune regulator): implicated via orthology, IEA based on AIRE (Hsa); IEA based on Aire (Rno)
- H2-Ab1 (histocompatibility 2, class II antigen A, beta 1): implicated via orthology, IEA based on HLA-DQB1 (Hsa)
- H2-Eb2 (histocompatibility 2, class II antigen E beta2): implicated via orthology, IEA based on HLA-DRB1 (Hsa)

Further genes annotated to more specific terms (2):
- Gh (growth hormone)
- Ghrh (growth hormone releasing hormone)
